Organism: Mus musculus
Source: miEAA, GO Annotations indirect mature

microRNAs (196):
mmu-miR-329-3p, mmu-miR-29a-3p, mmu-miR-1247-5p, mmu-miR-345-3p, mmu-miR-449a-5p, mmu-miR-694, mmu-miR-1950, mmu-miR-669f-3p, mmu-miR-125b-5p, mmu-miR-5120, mmu-miR-290a-5p, mmu-miR-328-3p, mmu-miR-195a-5p, mmu-miR-449b, mmu-miR-804, mmu-miR-466m-5p, mmu-miR-27a-3p, mmu-miR-741-3p, mmu-miR-26b-5p, mmu-miR-15a-5p, mmu-miR-669m-5p, mmu-miR-466j, mmu-miR-3089-5p, mmu-miR-3473a, mmu-miR-330-5p,
mmu-miR-1839-5p, mmu-miR-466l-5p, mmu-miR-184-3p, mmu-miR-582-5p, mmu-miR-1191a, mmu-miR-1195, mmu-miR-1971, mmu-miR-721, mmu-miR-883a-3p, mmu-miR-34a-5p, mmu-miR-3069-5p, mmu-miR-1a-3p, mmu-miR-489-3p, mmu-miR-379-5p, mmu-miR-3097-3p, mmu-miR-1941-5p, mmu-miR-291a-5p, mmu-miR-511-3p, mmu-miR-532-5p, mmu-miR-5127, mmu-miR-194-5p, mmu-miR-466h-5p, mmu-miR-1981-5p, mmu-miR-124-3p, mmu-miR-190a-5p,
mmu-miR-1896, mmu-miR-883a-5p, mmu-miR-1198-5p, mmu-miR-466d-5p, mmu-miR-544-5p, mmu-miR-3475-3p, mmu-miR-324-5p, mmu-miR-132-3p, mmu-miR-758-3p, mmu-miR-3085-3p, mmu-miR-380-3p, mmu-miR-3971, mmu-miR-9-5p, mmu-miR-466e-5p, mmu-miR-466q, mmu-miR-654-3p, mmu-miR-541-5p, mmu-miR-346-5p, mmu-miR-339-5p, mmu-miR-669p-5p, mmu-miR-3074-2-3p, mmu-miR-1943-5p, mmu-miR-466p-3p, mmu-miR-466i-5p, mmu-miR-211-5p,
mmu-miR-717, mmu-miR-24-3p, mmu-miR-155-5p, mmu-miR-145a-5p, mmu-miR-29b-3p, mmu-miR-301b-3p, mmu-miR-466p-5p, mmu-miR-511-5p, mmu-miR-292a-5p, mmu-miR-291b-5p, mmu-miR-669m-3p, mmu-miR-19a-3p, mmu-miR-466b-3p, mmu-miR-466a-3p, mmu-miR-362-5p, mmu-miR-326-3p, mmu-miR-667-3p, mmu-miR-362-3p, mmu-miR-204-5p, mmu-miR-149-5p, mmu-miR-466i-3p, mmu-miR-876-5p, mmu-miR-212-3p, mmu-miR-3470a, mmu-miR-466n-3p,
mmu-miR-669b-5p, mmu-miR-466n-5p, mmu-miR-875-3p, mmu-miR-709, mmu-miR-26a-5p, mmu-miR-467f, mmu-miR-30e-5p, mmu-miR-3473c, mmu-miR-29c-3p, mmu-miR-343, mmu-miR-125a-5p, mmu-miR-3110-5p, mmu-miR-5114, mmu-miR-466f-3p, mmu-miR-1187, mmu-miR-3100-3p, mmu-miR-130a-3p, mmu-miR-378a-3p, mmu-miR-3470b, mmu-miR-542-3p, mmu-miR-881-3p, mmu-miR-3079-5p, mmu-miR-216a-5p, mmu-miR-34b-5p, mmu-miR-3087-3p,
mmu-miR-425-5p, mmu-miR-1892, mmu-miR-185-5p, mmu-miR-448-5p, mmu-miR-466d-3p, mmu-miR-490-3p, mmu-miR-1967, mmu-miR-466a-5p, mmu-miR-5125, mmu-miR-1199-5p, mmu-miR-297b-3p, mmu-miR-882, mmu-miR-150-5p, mmu-miR-3113-5p, mmu-miR-3084-3p, mmu-miR-1b-5p, mmu-miR-297b-5p, mmu-miR-17-5p, mmu-miR-669l-5p, mmu-miR-206-3p, mmu-miR-488-3p, mmu-miR-764-3p, mmu-miR-669c-3p, mmu-miR-335-3p, mmu-miR-466c-3p,
mmu-miR-297c-5p, mmu-miR-298-5p, mmu-miR-377-3p, mmu-miR-3064-5p, mmu-miR-466e-3p, mmu-miR-466k, mmu-miR-1193-5p, mmu-miR-136-5p, mmu-miR-331-3p, mmu-miR-5101, mmu-miR-675-3p, mmu-miR-301a-3p, mmu-miR-669f-5p, mmu-miR-222-3p, mmu-miR-186-5p, mmu-miR-300-3p, mmu-miR-669a-5p, mmu-miR-5133, mmu-miR-546, mmu-miR-449c-5p, mmu-miR-466m-3p, mmu-miR-883b-3p, mmu-miR-467g, mmu-miR-434-3p, mmu-miR-223-3p,
mmu-miR-874-3p, mmu-miR-3090-3p, mmu-miR-19b-3p, mmu-miR-802-5p, mmu-miR-340-5p, mmu-miR-7b-5p, mmu-miR-34c-5p, mmu-miR-130b-3p, mmu-miR-205-5p, mmu-miR-297a-5p, mmu-miR-3970, mmu-miR-672-3p, mmu-miR-181a-5p, mmu-miR-760-5p, mmu-miR-5113, mmu-miR-324-3p, mmu-miR-129-5p, mmu-miR-351-5p, mmu-miR-466o-3p, mmu-miR-878-3p, mmu-miR-216b-5p

microRNA set: late endosome (GO:0005770)
